# glutathione peroxidase activity

Organism: Pseudomonas aeruginosa PAO1
Source: Gene Ontology annotations
Aspect: molecular function
Evidence codes: IBA biological aspect of ancestor

Catalysis of the reaction: 2 glutathione + H2O2 = oxidized glutathione + 2 H2O.

Genes annotated directly (1):
- PA0118 (hypothetical protein): enables, IBA

Identifier: GO:0004602
Parent terms: is a peroxidase activity
